# anaphase-promoting complex binding

Organism: Homo sapiens
Source: miEAA, miRPathDB GO Molecular function mature

microRNAs (10):
hsa-miR-193b-3p, hsa-miR-215-5p, hsa-miR-214-3p, hsa-miR-18a-5p, hsa-miR-92a-1-5p, hsa-miR-16-5p, hsa-miR-22-3p, hsa-miR-34a-5p, hsa-miR-486-5p, hsa-miR-571
